Organism: Sus scrofa
Source: Gene Ontology annotations
Aspect: molecular function
Evidence codes: IEA electronic annotation

Genes annotated directly (1):
- SPTBN5 (spectrin beta, non-erythrocytic 5): enables, IEA

GO term: myosin tail binding
Binding to the tail region of a myosin heavy chain.
Identifier: GO:0032029
Parent terms: is a myosin heavy chain binding
